# VECURONIUM BROMIDE CTD 00006983

Organism: Homo sapiens
Source: Enrichr library DSigDB
Set type: genes related to a drug: targets, kinase assay hits, perturbation signatures and literature links
Resource: http://tanlab.ucdenver.edu/DSigDB/DSigDBv1.0/

Genes (13):
- CHRM1 (cholinergic receptor muscarinic 1)
- CHRM2 (cholinergic receptor muscarinic 2)
- CHRM3 (cholinergic receptor muscarinic 3)
- CHRM4 (cholinergic receptor muscarinic 4)
- CHRM5 (cholinergic receptor muscarinic 5)
- CHRNA3 (cholinergic receptor nicotinic alpha 3 subunit)
- CHRNA4 (cholinergic receptor nicotinic alpha 4 subunit)
- CHRNA7 (cholinergic receptor nicotinic alpha 7 subunit)
- CHRNB2 (cholinergic receptor nicotinic beta 2 subunit)
- CHRNB4 (cholinergic receptor nicotinic beta 4 subunit)
- ESR1 (estrogen receptor 1)
- HEXB (hexosaminidase subunit beta)
- SLC5A7 (solute carrier family 5 member 7)
